IL1R2 (Homo sapiens): relations recorded in curated interaction databases

IL1R2 interacts with AARS2 (IntAct/BioGRID) [PMID 28514442]; ATL2 (IntAct/BioGRID) [PMID 28514442]; ATP13A1 (BioGRID) [PMID 33961781]; ATP2B2 (IntAct/BioGRID) [PMID 28514442, 33961781]; BMI1 (BioGRID) [PMID 31921558]; CCDC50 (BioGRID) [PMID 33961781]; CCDC51 (IntAct/BioGRID) [PMID 28514442, 33961781]; CFTR (IntAct/BioGRID) [PMID 26618866]; CIP2A (IntAct/BioGRID) [PMID 28514442, 33961781]; CISD2 (IntAct/BioGRID) [PMID 28514442, 33961781]; CPD (BioGRID) [PMID 33961781]; DNM3 (IntAct/BioGRID) [PMID 28514442, 33961781]; DSTYK (IntAct/BioGRID) [PMID 28514442, 33961781]; EXOC1 (IntAct/BioGRID) [PMID 28514442, 33961781]; EXOC2 (IntAct/BioGRID) [PMID 28514442, 33961781]; EXOC3 (IntAct/BioGRID) [PMID 28514442, 33961781]; EXOC4 (IntAct/BioGRID) [PMID 28514442, 33961781]; EXOC5 (IntAct/BioGRID) [PMID 28514442, 33961781]; EXOC6 (IntAct/BioGRID) [PMID 28514442, 33961781]; EXOC6B (IntAct/BioGRID) [PMID 28514442, 33961781]; EXOC7 (IntAct/BioGRID) [PMID 28514442, 33961781]; EXOC8 (IntAct/BioGRID) [PMID 28514442, 33961781]; GNPAT (IntAct/BioGRID) [PMID 28514442]; HARS2 (BioGRID) [PMID 33961781]; HAX1 (DIP) [PMID 16971486].
IL1R2 interacts with IL1A (IntAct/DIP/BioGRID/HPRD) [PMID 7878046, 16971486, 25241761]; IL1B (IntAct/HPRD) [PMID 7878046, 20802483]; IL1RAP (IntAct/HPRD) [PMID 9862719, 20802483]; IL1RN (BioGRID/HPRD) [PMID 1834644, 7878046]; ITM2B (BioGRID) [PMID 33961781]; LONP2 (IntAct/BioGRID) [PMID 28514442, 33961781]; LRPAP1 (BioGRID) [PMID 33961781]; LRRC1 (IntAct/BioGRID) [PMID 28514442, 33961781]; MICB (BioGRID) [PMID 33961781]; MYADM (IntAct/BioGRID) [PMID 28514442]; NDUFA12 (IntAct/BioGRID) [PMID 28514442, 33961781]; NDUFS4 (IntAct/BioGRID) [PMID 28514442, 33961781]; NLRX1 (IntAct/BioGRID) [PMID 28514442, 33961781]; NUDT16 (IntAct/BioGRID) [PMID 28514442, 33961781]; OCRL (IntAct/BioGRID) [PMID 28514442, 33961781]; ORC4 (IntAct/BioGRID) [PMID 28514442]; PBK (BioGRID) [PMID 33961781]; PCDH1 (BioGRID) [PMID 33961781]; PCLAF (BioGRID) [PMID 33961781]; PDCD2 (BioGRID) [PMID 33961781]; PRORP (IntAct/BioGRID) [PMID 28514442]; PRR30 (BioGRID) [PMID 33961781]; QSOX1 (IntAct/BioGRID) [PMID 28514442, 33961781]; RAB21 (BioGRID) [PMID 33961781]; RGS10 (BioGRID) [PMID 33961781].
IL1R2 interacts with RHOBTB3 (IntAct/BioGRID) [PMID 28514442, 33961781]; RSPRY1 (IntAct/BioGRID) [PMID 28514442, 33961781]; RTF2 (BioGRID) [PMID 33961781]; SAR1B (BioGRID) [PMID 33961781]; SCRIB (IntAct/BioGRID) [PMID 28514442, 33961781]; SEZ6L2 (IntAct/BioGRID) [PMID 28514442, 33961781]; SLC30A5 (IntAct/BioGRID) [PMID 28514442, 33961781]; TBCD (IntAct/BioGRID) [PMID 28514442, 33961781]; TRMU (IntAct/BioGRID) [PMID 28514442, 33961781]; UBE3C (BioGRID) [PMID 33961781]; USP15 (BioGRID) [PMID 31921558]; ZNG1C (IntAct/BioGRID) [PMID 28514442, 33961781].